# regulation of actin cytoskeleton organization

Organism: Homo sapiens
Source: Harmonizome dataset GO Biological Process Annotations 2023
Set type: biological process
Association: gene-biological process associations from curated gene annotations
Measurement: association by literature curation

Any process that modulates the frequency, rate or extent of the formation, arrangement of constituent parts, or disassembly of cytoskeletal structures comprising actin filaments and their associated proteins. (Gene Ontology, GO_0032956)

Genes (92):
- ARHGAP35 (Rho GTPase activating protein 35)
- PDGFRA (platelet derived growth factor receptor alpha)
- HIP1R (huntingtin interacting protein 1 related)
- BST2 (bone marrow stromal cell antigen 2)
- HRAS (HRas proto-oncogene, GTPase)
- TAOK2 (TAO kinase 2)
- RALA (RAS like proto-oncogene A)
- CELSR1 (cadherin EGF LAG seven-pass G-type receptor 1)
- FAM107A (family with sequence similarity 107 member A)
- ARHGEF19 (Rho guanine nucleotide exchange factor 19)
- MDK (midkine)
- IQGAP2 (IQ motif containing GTPase activating protein 2)
- NEDD9 (neural precursor cell expressed, developmentally down-regulated 9)
- TESK1 (testis associated actin remodelling kinase 1)
- SEMA3E (semaphorin 3E)
- ROCK1 (Rho associated coiled-coil containing protein kinase 1)
- RICTOR (RPTOR independent companion of MTOR complex 2)
- MLST8 (MTOR associated protein MLST8)
- LRP1 (LDL receptor related protein 1)
- PDGFRB (platelet derived growth factor receptor beta)
- CSF1R (colony stimulating factor 1 receptor)
- ODAM (odontogenic, ameloblast associated)
- CAPN10 (calpain 10)
- SH3BP1 (SH3 domain binding protein 1)
- ABL1 (ABL proto-oncogene 1, non-receptor tyrosine kinase)
- ARHGEF5 (Rho guanine nucleotide exchange factor 5)
- CRK (CRK proto-oncogene, adaptor protein)
- TAOK1 (TAO kinase 1)
- HAX1 (HCLS1 associated protein X-1)
- RHOQ (ras homolog family member Q)
- MYO3A (myosin IIIA)
- DAAM2 (dishevelled associated activator of morphogenesis 2)
- EFNA5 (ephrin A5)
- SLC4A2 (solute carrier family 4 member 2)
- BST1 (bone marrow stromal cell antigen 1)
- ARHGDIA (Rho GDP dissociation inhibitor alpha)
- SIGLEC15 (sialic acid binding Ig like lectin 15)
- PEAK3 (PEAK family member 3)
- CORO1A (coronin 1A)
- BAIAP2L1 (BAR/IMD domain containing adaptor protein 2 like 1)
- ROCK2 (Rho associated coiled-coil containing protein kinase 2)
- PRKCD (protein kinase C delta)
- ARHGAP17 (Rho GTPase activating protein 17)
- EPHA5 (EPH receptor A5)
- PDGFA (platelet derived growth factor subunit A)
- TWF1 (twinfilin actin binding protein 1)
- CCDC88A (coiled-coil and HOOK domain protein 88A)
- BAIAP2 (BAR/IMD domain containing adaptor protein 2)
- RHOG (ras homolog family member G)
- FSCN1 (fascin actin-bundling protein 1)
- ESAM (endothelial cell adhesion molecule)
- NOTCH2 (notch receptor 2)
- GPM6B (glycoprotein M6B)
- CSF3 (colony stimulating factor 3)
- ARHGAP44 (Rho GTPase activating protein 44)
- CARMIL2 (capping protein regulator and myosin 1 linker 2)
- RAC1 (Rac family small GTPase 1)
- PIK3CA (phosphatidylinositol-4,5-bisphosphate 3-kinase catalytic subunit alpha)
- CLU (clusterin)
- NEB (nebulin)
- F11R (F11 receptor)
- CDK10 (cyclin dependent kinase 10)
- CDC42 (cell division cycle 42)
- SMIM22 (small integral membrane protein 22)
- C9orf72 (C9orf72-SMCR8 complex subunit)
- ARHGAP18 (Rho GTPase activating protein 18)
- MYO3B (myosin IIIB)
- EZR (ezrin)
- EPHA3 (EPH receptor A3)
- CARMIL1 (capping protein regulator and myosin 1 linker 1)
- RHOA (ras homolog family member A)
- OR2A4 (olfactory receptor family 2 subfamily A member 4)
- PAK3 (p21 (RAC1) activated kinase 3)
- FZD10 (frizzled class receptor 10)
- ABL2 (ABL proto-oncogene 2, non-receptor tyrosine kinase)
- RAC3 (Rac family small GTPase 3)
- ARHGDIB (Rho GDP dissociation inhibitor beta)
- PTK2B (protein tyrosine kinase 2 beta)
- DAPK3 (death associated protein kinase 3)
- CORO2B (coronin 2B)
- HCK (HCK proto-oncogene, Src family tyrosine kinase)
- NRG1 (neuregulin 1)
- TWF2 (twinfilin actin binding protein 2)
- GRHL3 (grainyhead like transcription factor 3)
- DYNLL1 (dynein light chain LC8-type 1)
- CARMIL3 (capping protein regulator and myosin 1 linker 3)
- EPS8 (EGFR pathway substrate 8, signaling adaptor)
- MTOR (mechanistic target of rapamycin kinase)
- RNH1 (ribonuclease/angiogenin inhibitor 1)
- RAPGEF3 (Rap guanine nucleotide exchange factor 3)
- PAK1 (p21 (RAC1) activated kinase 1)
- DMTN (dematin actin binding protein)

Link: http://amigo.geneontology.org/amigo/term/GO_0032956
